regulation of translational initiation
Homo sapiens, Harmonizome dataset GO Biological Process Annotations 2023

Any process that modulates the frequency, rate or extent of translational initiation. (Gene Ontology, GO_0006446)

Link: http://amigo.geneontology.org/amigo/term/GO_0006446
Set type: biological process
Association: gene-biological process associations from curated gene annotations
Measurement: association by literature curation

Genes (66):
- AGO2 (argonaute RISC catalytic component 2)
- ALKBH1 (alkB homolog 1, histone H2A dioxygenase)
- BOLL (boule RNA binding protein)
- BZW1 (basic leucine zipper and W2 domains 1)
- BZW2 (basic leucine zipper and W2 domains 2)
- C8orf88 (chromosome 8 open reading frame 88)
- CCL5 (C-C motif chemokine ligand 5)
- CDC123 (cell division cycle 123)
- CSDE1 (cold shock domain containing E1)
- CTIF (cap binding complex dependent translation initiation factor)
- DAZ1 (deleted in azoospermia 1)
- DAZ2 (deleted in azoospermia 2)
- DAZ3 (deleted in azoospermia 3)
- DAZ4 (deleted in azoospermia 4)
- DAZL (deleted in azoospermia like)
- DDX1 (DEAD-box helicase 1)
- DDX3X (DEAD-box helicase 3 X-linked)
- DNAJC3 (DnaJ heat shock protein family (Hsp40) member C3)
- EIF1 (eukaryotic translation initiation factor 1)
- EIF1B (eukaryotic translation initiation factor 1B)
- EIF2AK3 (eukaryotic translation initiation factor 2 alpha kinase 3)
- EIF2AK4 (eukaryotic translation initiation factor 2 alpha kinase 4)
- EIF2B2 (eukaryotic translation initiation factor 2B subunit beta)
- EIF2B5 (eukaryotic translation initiation factor 2B subunit epsilon)
- EIF3B (eukaryotic translation initiation factor 3 subunit B)
- EIF3E (eukaryotic translation initiation factor 3 subunit E)
- EIF3H (eukaryotic translation initiation factor 3 subunit H)
- EIF4A2 (eukaryotic translation initiation factor 4A2)
- EIF4B (eukaryotic translation initiation factor 4B)
- EIF4EBP1 (eukaryotic translation initiation factor 4E binding protein 1)
- EIF4EBP2 (eukaryotic translation initiation factor 4E binding protein 2)
- EIF4EBP3 (eukaryotic translation initiation factor 4E binding protein 3)
- EIF4G1 (eukaryotic translation initiation factor 4 gamma 1)
- EIF4G2 (eukaryotic translation initiation factor 4 gamma 2)
- EIF4G3 (eukaryotic translation initiation factor 4 gamma 3)
- EIF4H (eukaryotic translation initiation factor 4H)
- EIF5 (eukaryotic translation initiation factor 5)
- EIF5B (eukaryotic translation initiation factor 5B)
- FMR1 (fragile X messenger ribonucleoprotein 1)
- HABP4 (hyaluronan binding protein 4)
- HSPB1 (heat shock protein family B (small) member 1)
- IMPACT (impact RWD domain protein)
- KHDRBS1 (KH RNA binding domain containing, signal transduction associated 1)
- KLHL25 (kelch like family member 25)
- LARP1 (La ribonucleoprotein 1, translational regulator)
- MIF4GD (MIF4G domain containing)
- MTIF2 (mitochondrial translational initiation factor 2)
- MTOR (mechanistic target of rapamycin kinase)
- NCBP1 (nuclear cap binding protein subunit 1)
- NCBP2 (nuclear cap binding protein subunit 2)
- NCK1 (NCK adaptor protein 1)
- NCK2 (NCK adaptor protein 2)
- NPM1 (nucleophosmin 1)
- PAIP1 (poly(A) binding protein interacting protein 1)
- PAIP2 (poly(A) binding protein interacting protein 2)
- PAIP2B (poly(A) binding protein interacting protein 2B)
- POLR2G (RNA polymerase II subunit G)
- PPP1R15B (protein phosphatase 1 regulatory subunit 15B)
- RBM4 (RNA binding motif protein 4)
- RPS6KB1 (ribosomal protein S6 kinase B1)
- RPS6KB2 (ribosomal protein S6 kinase B2)
- TPR (translocated promoter region, nuclear basket protein)
- UHMK1 (U2AF homology motif kinase 1)
- YTHDF1 (YTH N6-methyladenosine RNA binding protein F1)
- YTHDF2 (YTH N6-methyladenosine RNA binding protein F2)
- YTHDF3 (YTH N6-methyladenosine RNA binding protein F3)
